RNA N6-methyladenosine methyltransferase complex
Sus scrofa, Gene Ontology annotations

A RNA methyltransferase complex that catalyzes the post-transcriptional methylation of adenosine to form N6-methyladenosine (m6A). In budding yeast, the MIS complex consists of Mum2p, Ime4p and Slz1p. In vertebrates, the complex consists of METTL3, METTL14 and associated components WTAP, ZC3H13, VIRMA, CBLL1/HAKAI and in some cases of RBM15 (RBM15 or RBM15B).

Identifier: GO:0036396
Synonyms: Mum2, Ime4, and Slz1 complex; WMM complex
Parent terms: is a methyltransferase complex
Aspect: cellular component
Evidence codes: IBA biological aspect of ancestor; IEA electronic annotation

Genes annotated directly (4):
- METTL14 (methyltransferase 14, N6-adenosine-methyltransferase non-catalytic subunit): part of, IBA; IEA
- METTL3 (methyltransferase 3, N6-adenosine-methyltransferase complex catalytic subunit): part of, IBA; IEA
- VIRMA (vir like m6A methyltransferase associated): colocalizes with, IEA | part of, IBA; IEA
- ZC3H13 (zinc finger CCCH-type containing 13): part of, IBA

Genes annotated directly: part of, IEA (4):
- CBLL1 (Cbl proto-oncogene like 1)
- METTL4 (methyltransferase 4, N6-adenosine)
- RBM15B (RNA binding motif protein 15B)
- TRMT112 (tRNA methyltransferase activator subunit 11-2)
